ketol-acid reductoisomerase activity
Candida albicans SC5314, Gene Ontology annotations

Catalysis of the reaction: (R)-2,3-dihydroxy-3-methylbutanoate + NADP+ = (S)-2-hydroxy-2-methyl-3-oxobutanoate + NADPH + H+.

Identifier: GO:0004455
Parent terms: is a oxidoreductase activity, acting on the CH-OH group of donors, NAD or NADP as acceptor
Aspect: molecular function
Evidence codes: IBA biological aspect of ancestor

Genes annotated directly (1):
- ILV5 (ketol-acid reductoisomerase): enables, IBA
